# IDS

Organism: Homo sapiens
Source: Enrichr library BioPlex 2017
Set type: proteins that physically interact with the named protein or belong to its complex
Resource: http://bioplex.hms.harvard.edu/

Genes (25):
- ADAMTS2 (ADAM metallopeptidase with thrombospondin type 1 motif 2)
- AP3M1 (adaptor related protein complex 3 subunit mu 1)
- B3GALNT2 (beta-1,3-N-acetylgalactosaminyltransferase 2)
- CERCAM (cerebral endothelial cell adhesion molecule)
- COCH (cochlin)
- CUL1 (cullin 1)
- DHFR2 (dihydrofolate reductase 2)
- FBXO21 (F-box protein 21)
- FBXO3 (F-box protein 3)
- FKBP14 (FKBP prolyl isomerase 14)
- GALNS (galactosamine (N-acetyl)-6-sulfatase)
- GALNT18 (polypeptide N-acetylgalactosaminyltransferase 18)
- GUSB (glucuronidase beta)
- IL17RA (interleukin 17 receptor A)
- KLHL15 (kelch like family member 15)
- LOXL2 (lysyl oxidase like 2)
- MESD (mesoderm development LRP chaperone)
- P3H3 (prolyl 3-hydroxylase 3)
- PPT2 (palmitoyl-protein thioesterase 2)
- ST3GAL4 (ST3 beta-galactoside alpha-2,3-sialyltransferase 4)
- SUMF1 (sulfatase modifying factor 1)
- TAFAZZIN (tafazzin, phospholipid-lysophospholipid transacylase)
- TCTN1 (tectonic family member 1)
- XYLT2 (xylosyltransferase 2)
- ZNG1C (Zn regulated GTPase metalloprotein activator 1C)
